GO0031526 brush border membrane
Homo sapiens, miEAA, miRWalk GO mature

microRNAs (42):
- hsa-miR-92a-3p
- hsa-miR-186-5p
- hsa-miR-124-3p
- hsa-miR-501-5p
- hsa-miR-30a-5p
- hsa-miR-296-3p
- hsa-miR-93-5p
- hsa-miR-335-5p
- hsa-miR-193b-3p
- hsa-miR-221-3p
- hsa-miR-93-3p
- hsa-miR-301a-3p
- hsa-miR-196a-5p
- hsa-miR-149-5p
- hsa-miR-100-5p
- hsa-miR-15b-5p
- hsa-miR-27b-3p
- hsa-miR-128-3p
- hsa-miR-877-3p
- hsa-let-7b-5p
- hsa-miR-30b-5p
- hsa-miR-16-5p
- hsa-miR-484
- hsa-miR-155-5p
- hsa-miR-615-3p
- hsa-miR-148b-3p
- hsa-miR-18a-3p
- hsa-miR-181d-5p
- hsa-miR-23a-3p
- hsa-miR-455-3p
- hsa-miR-1-3p
- hsa-miR-98-5p
- hsa-miR-9-5p
- hsa-miR-122-5p
- hsa-miR-31-5p
- hsa-miR-23b-3p
- hsa-miR-320a-3p
- hsa-miR-423-5p
- hsa-miR-24-3p
- hsa-miR-21-5p
- hsa-miR-26b-5p
- hsa-miR-18a-5p
